Organism: Bos taurus
Source: Gene Ontology annotations
Aspect: biological process
Evidence codes: IBA biological aspect of ancestor; IEA electronic annotation; ISS sequence or structural similarity

Genes annotated directly (1):
- SLC25A29 (solute carrier family 25 member 29): involved in, ISS; IBA; IEA

GO term: mitochondrial L-ornithine transmembrane transport
The process in which L-ornithine is transported across a mitochondrial membrane, into or out of the mitochondrion.
Identifier: GO:1990575
Parent terms: is a L-ornithine transmembrane transport; is a mitochondrial transmembrane transport
